# regulation of cytoskeleton organization (GO:0051493)

Organism: Danio rerio
Source: FishEnrichr library GO Biological Process 2018
Set type: genes annotated to a Gene Ontology biological process

Genes (51):
- stmn3 (stathmin-like 3)
- stmn4 (stathmin-like 4)
- gna12a (G protein subunit alpha 12a)
- rhoq (ras homolog family member Q)
- rhogc (ras homolog gene family, member Gc)
- rhov (ras homolog family member V)
- rhogd (ras homolog gene family, member Gd)
- stmn2a (stathmin 2a)
- rhoh (ras homolog family member H)
- rhoub (ras homolog family member Ub)
- dnm2b (dynamin 2b)
- rock2a (rho-associated, coiled-coil containing protein kinase 2a)
- stmn1b (stathmin 1b)
- rhocb (ras homolog family member Cb)
- arhgap18 (Rho GTPase activating protein 18)
- rhoca (ras homolog family member Ca)
- stmn4l (stathmin-like 4, like)
- efna5b (ephrin A5b)
- arhgap17a (Rho GTPase activating protein 17a)
- rnd3b (Rho family GTPase 3b)
- stmn2b (stathmin 2b)
- si:dkey-6b12
- rhoaa (ras homolog gene family, member Aa)
- cdc42l (cell division cycle 42, like)
- sh3bp1 (SH3-domain binding protein 1)
- rhogb (ras homolog family member Gb)
- arhgef11 (Rho guanine nucleotide exchange factor 11)
- tsc1b (TSC complex subunit 1b)
- arhgap44b (Rho GTPase activating protein 44b)
- rhof (ras homolog family member F)
- tsc1a (TSC complex subunit 1a)
- si:ch211-133l11
- mlst8 (MTOR associated protein, LST8 homolog (S. cerevisiae))
- rnd2 (Rho family GTPase 2)
- stmn1a (stathmin 1a)
- rnd1b (Rho family GTPase 1b)
- rictora (RPTOR independent companion of MTOR, complex 2 a)
- efna5a (ephrin A5a)
- rhoab (ras homolog gene family, member Ab)
- rnd3a (Rho family GTPase 3a)
- rhoj (ras homolog family member J)
- cdc42 (cell division cycle 42)
- rhoac (ras homolog gene family, member Ac)
- rhoga (ras homolog family member Ga)
- arhgap17b (Rho GTPase activating protein 17b)
- rhoua (ras homolog family member Ua)
- rictorb (RPTOR independent companion of MTOR, complex 2b)
- rnd1a (Rho family GTPase 1a)
- ek1 (eph-like kinase 1)
- rock1 (Rho-associated, coiled-coil containing protein kinase 1)
- cdc42l2 (cell division cycle 42 like 2)
